syndromic X-linked intellectual disability Lubs type
Homo sapiens, Alliance of Genome Resources disease annotations

A syndromic X-linked intellectual disability characterized by moderate to profound intellectual disability, infantile hypotonia, mild dysmorphic features, poor speech development, autistic features, seizures, progressive spasticity, and recurrent infections in males that has material basis in duplication or triplication of the MECP2 gene on chromosome Xq28.

Identifier: DOID:0060799
Synonyms: Lubs X-linked mental retardation syndrome; MECP2 duplication syndrome; MRXSL; syndromic X-linked intellectual developmental disorder, Lubs type; syndromic X-linked mental retardation, Lubs type; trisomy Xq28
Parent terms: is a syndromic X-linked intellectual disability; is a chromosomal duplication syndrome; is a gene duplication disease
Evidence codes: IAGP association of genotype and phenotype

Associated genes (1):
- MECP2 (methyl-CpG binding protein 2): implicated, IAGP
